Organism: Candida parapsilosis CDC317
Source: Gene Ontology annotations
Aspect: cellular component
Evidence codes: IEA electronic annotation

Genes annotated directly: part of, IEA (10):
CPAR2_104490, CPAR2_403690, CPAR2_405200, RRP6, CPAR2_802650, CPAR2_400650, RRP42, CPAR2_105100, CPAR2_109830, CPAR2_700760

GO term: exosome (RNase complex)
A ribonuclease complex that has 3-prime to 5-prime exoribonuclease activity and possibly endoribonuclease activity, producing 5-prime-phosphomonoesters. Participates in a multitude of cellular RNA processing and degradation events preventing nuclear export and/or translation of aberrant RNAs. Restricted to processing linear and circular single-stranded RNAs (ssRNA) only. RNAs with complex secondary structures may have to be unwound or pre-processed by co-factors prior to entering the complex, esp if the 3-prime end is structured.
Identifier: GO:0000178
Synonyms: exosome (ribonucleasease complex); exosome multienzyme ribonuclease complex
Parent terms: is a exoribonuclease complex; part of intracellular anatomical structure
